# positive regulation of fractalkine production

Organism: Rattus norvegicus
Source: Gene Ontology annotations
Aspect: biological process
Evidence codes: IDA direct assay

Any process that activates or increases the frequency, rate, or extent of fractalkine production.

Genes annotated directly (1):
- Tnf (tumor necrosis factor): involved in, IDA (occurs in aortic smooth muscle cell; has input Cx3cl1) PMID:12729461

Identifier: GO:0032724
Synonyms: up regulation of fractalkine production; up-regulation of fractalkine production; upregulation of fractalkine production
Parent terms: is a regulation of fractalkine production; is a positive regulation of chemokine production
Regulates: positively regulates fractalkine production
